Organism: Drosophila melanogaster
Source: FlyBase gene groups

Atpases (ATPASE) (117):
- Hsp68 (Heat shock protein 68)
- Hsp110 (Heat shock protein 110)
- CG13185 (uncharacterized protein)
- elg1 (enhanced level of genomic instability 1)
- CCT6 (Chaperonin containing TCP1 subunit 6)
- Nubp1 (NUBP iron-sulfur cluster assembly factor 1)
- Act5C (Actin 5C)
- Pex1 (Peroxin 1)
- Hsp60B (Heat shock protein 60B)
- Iswi (Imitation SWI)
- CCT2 (Chaperonin containing TCP1 subunit 2)
- CG8520 (uncharacterized protein)
- CCT5 (Chaperonin containing TCP1 subunit 5)
- cutlet (cutlet)
- CG1354 (uncharacterized protein)
- CG1703 (uncharacterized protein)
- Hsp60A (Heat shock protein 60A)
- kis (kismet)
- CG12010 (uncharacterized protein)
- CCT3 (Chaperonin containing TCP1 subunit 3)
- brm (brahma)
- Torsin (torsin)
- Ak6 (Adenylate kinase 6)
- CG16789 (uncharacterized protein)
- Act42A (Actin 42A)
- CG9330 (uncharacterized protein)
- CG6230 (uncharacterized protein)
- CG7376 (uncharacterized protein)
- rad50 (rad50)
- SMC6 (Structural maintenance of chromosomes 6)
- Hsp70Bb (Heat shock protein 70 Bb)
- Hsp70Bc (Heat shock protein 70 Bc)
- SMC5 (Structural maintenance of chromosomes 5)
- Chd1 (Chromodomain-helicase-DNA-binding protein 1)
- Hsc70-2 (Heat shock protein 70 cognate 2)
- Rad17 (Rad17)
- SMC2 (Structural maintenance of chromosomes 2)
- pch2 (pachytene checkpoint 2)
- Mlh1 (Mlh1)
- CG10445 (uncharacterized protein)
- Hsp70Ba (Heat shock protein 70 Ba)
- Hsp60C (Heat shock protein 60C)
- CCT4 (Chaperonin containing TCP1 subunit 4)
- sick (sickie)
- Trap1 (Trap1)
- Chd3 (Chd3)
- RfC3 (Replication factor C subunit 3)
- RfC38 (Replication factor C 38kD subunit)
- spel1 (spellchecker1)
- XNP (XNP)
- Mi-2 (Mi-2)
- Nsf2 (N-ethylmaleimide-sensitive factor 2)
- bor (belphegor)
- Hel89B (Helicase 89B)
- Msh6 (Msh6)
- Orc1 (Origin recognition complex subunit 1)
- Hsp70Aa (Heat shock protein 70 Aa)
- spn-A (spindle A)
- Act79B (Actin 79B)
- Nubpl (NUBP iron-sulfur cluster assembly factor, mitochondrial)
- Gp93 (Glycoprotein 93)
- lds (lodestar)
- spn-D (spindle D)
- Ku80 (Ku80)
- CG5776 (uncharacterized protein)
- spn-B (spindle B)
- comt (comatose)
- Pex6 (Peroxin 6)
- SMC3 (Structural maintenance of chromosomes 3)
- Hsc70-5 (Heat shock protein 70 cognate 5)
- Hsc70-1 (Heat shock protein 70 cognate 1)
- dom (domino)
- RfC4 (Replication factor C subunit 4)
- CCT8 (Chaperonin containing TCP1 subunit 8)
- c12.2 (c12.2)
- Cdc6 (Cell division cycle 6)
- SMC1 (Structural maintenance of chromosomes 1)
- CG4049 (uncharacterized protein)
- Hsp83 (Heat shock protein 83)
- CG7182 (uncharacterized protein)
- Act87E (Actin 87E)
- Nubp2 (NUBP iron-sulfur cluster assembly factor 2)
- ClpX (Caseinolytic protease chaperone subunit)
- TER94 (Transitional endoplasmic reticulum 94)
- Orc5 (Origin recognition complex subunit 5)
- Hsp70Bbb (Heat shock protein 70 Bbb)
- Act88F (Actin 88F)
- Ns1 (Nucleostemin 1)
- CG14183 (uncharacterized protein)
- Etl1 (Etl1)
- Coq8 (Coenzyme Q8)
- CG4701 (uncharacterized protein)
- Orc4 (Origin recognition complex subunit 4)
- Vps4 (Vacuolar protein sorting 4)
- Act57B (Actin 57B)
- Hsc70-4 (Heat shock protein 70 cognate 4)
- pix (pixie)
- CG1598 (uncharacterized protein)
- CG8142 (uncharacterized protein)
- Hsp70Ab (Heat shock protein 70 Ab)
- CG9281 (uncharacterized protein)
- CCT1 (Chaperonin containing TCP1 subunit 1)
- Gnf1 (Germ line transcription factor 1)
- Rad51D (Rad51 recombinase D)
- nmd (no mitochondrial derivative)
- Grp170 (Grp170 co-chaperone)
- Dcr-2 (Dicer-2)
- Hsp60D (Heat shock protein 60D)
- CCT7 (Chaperonin containing TCP1 subunit 7)
- Ino80 (INO80 complex subunit)
- smid (smallminded)
- CG31495 (uncharacterized protein)
- Pms2 (Pms2)
- okr (okra)
- Hsc70-3 (Heat shock protein 70 cognate 3)
- glu (gluon)
- Xrcc2 (X-ray repair cross complementing 2)

Gtpases (GTPASE) (146):
128up, Arf1, Arf4, Arf6, Arfrp1, Arl1, Arl2, Arl4, Arl5, Arl6, Arl8, atl, betaTub56D, betaTub60D, betaTub65B, betaTub85D, betaTub97EF, Cdc42, CenG1A, CG10222, CG10628, CG11356, CG13375, CG13390, CG13692,
CG14669, CG15399, CG17141, CG17760, CG17819, CG18528, CG2017, CG2656, CG30054, CG30158, CG33158, CG3704, CG42541, CG4789, CG4849, CG5160, CG6195, CG7728, CG8500, CG8519, CG8641, cta, Dgp-1, dnd, Drp1,
eEF1alpha1, eEF1alpha2, eEF2, eEFSec, eIF2gamma, eIF5B, eRF3, fzo, Galphaf, Galphai, Galphao, Galphaq, Galphas, Gyc88E, HBS1, Marf, mEFG1, mEFTu1, mEFTu2, mIF2, Miro, mRRF2, Mtl, Non1, Ns1,
Ns2, Ns3, Ns4, Opa1, pnut, Rab1, Rab10, Rab11, Rab14, Rab18, Rab19, Rab2, Rab21, Rab23, Rab26, Rab27, Rab3, Rab30, Rab32, Rab35, Rab39, Rab4, Rab40, Rab5, Rab6,
Rab7, Rab8, Rab9, Rab9D, Rab9Db, Rab9E, Rab9Fa, Rab9Fb, RabX1, RabX2, RabX4, RabX5, RabX6, Rac1, Rac2, RagA-B, RagC-D, Rala, Ran, Ran-like, Rap1, Rap2l, Ras64B, Ras85D, RecQ5,
Rgk1, Rgk2, Rgk3, Rheb, Rho1, RhoBTB, RhoL, RhoU, Ric, Sar1, Scp2, Septin1, Septin2, Septin4, Septin5, shi, Srp54k, SrpRalpha, SrpRbeta, Tsr1, waw

Gene group: Nucleoside triphosphate phosphatases (NTPASE)
Identifier: FBgg0001575
Parent terms: subgroup of Acid anhydride hydrolases (AAH)
Child terms with annotated genes: Atpases (ATPASE) (117); Gtpases (GTPASE) (146)
